Organism: Homo sapiens
Source: miEAA, NPInter mature

microRNAs (164):
hsa-miR-101-3p, hsa-miR-105-3p, hsa-miR-1179, hsa-miR-1206, hsa-miR-1207-3p, hsa-miR-1226-3p, hsa-miR-1231, hsa-miR-1238-3p, hsa-miR-1243, hsa-miR-1245a, hsa-miR-125a-3p, hsa-miR-125b-2-3p, hsa-miR-126-3p, hsa-miR-1271-5p, hsa-miR-1272, hsa-miR-128-3p, hsa-miR-1283, hsa-miR-1299, hsa-miR-1322, hsa-miR-133a-3p, hsa-miR-133b, hsa-miR-136-3p, hsa-miR-141-3p, hsa-miR-142-3p, hsa-miR-144-3p,
hsa-miR-145-3p, hsa-miR-146a-3p, hsa-miR-146b-3p, hsa-miR-1470, hsa-miR-150-3p, hsa-miR-1538, hsa-miR-155-3p, hsa-miR-16-2-3p, hsa-miR-182-3p, hsa-miR-1827, hsa-miR-183-3p, hsa-miR-186-3p, hsa-miR-1910-5p, hsa-miR-193b-3p, hsa-miR-195-3p, hsa-miR-196a-3p, hsa-miR-196b-3p, hsa-miR-203a-3p, hsa-miR-205-3p, hsa-miR-2113, hsa-miR-2114-3p, hsa-miR-2115-3p, hsa-miR-2117, hsa-miR-216a-3p, hsa-miR-218-1-3p,
hsa-miR-22-3p, hsa-miR-221-3p, hsa-miR-2276-3p, hsa-miR-23a-3p, hsa-miR-23b-3p, hsa-miR-26a-1-3p, hsa-miR-26a-2-3p, hsa-miR-27a-3p, hsa-miR-27b-3p, hsa-miR-297, hsa-miR-299-3p, hsa-miR-29b-1-5p, hsa-miR-302a-3p, hsa-miR-302c-3p, hsa-miR-3065-3p, hsa-miR-30a-3p, hsa-miR-30b-3p, hsa-miR-30c-1-3p, hsa-miR-30d-3p, hsa-miR-30e-3p, hsa-miR-3120-3p, hsa-miR-3121-3p, hsa-miR-3123, hsa-miR-3126-3p, hsa-miR-3130-3p,
hsa-miR-3133, hsa-miR-3144-3p, hsa-miR-3165, hsa-miR-3170, hsa-miR-3179, hsa-miR-3183, hsa-miR-3193, hsa-miR-3199, hsa-miR-32-3p, hsa-miR-328-3p, hsa-miR-329-3p, hsa-miR-34a-3p, hsa-miR-361-3p, hsa-miR-362-3p, hsa-miR-365a-3p, hsa-miR-365b-3p, hsa-miR-3681-3p, hsa-miR-371a-3p, hsa-miR-374a-3p, hsa-miR-376a-5p, hsa-miR-383-5p, hsa-miR-423-3p, hsa-miR-4257, hsa-miR-4260, hsa-miR-4263,
hsa-miR-4279, hsa-miR-4282, hsa-miR-4310, hsa-miR-4311, hsa-miR-4324, hsa-miR-450b-3p, hsa-miR-4644, hsa-miR-490-3p, hsa-miR-491-3p, hsa-miR-507, hsa-miR-513a-3p, hsa-miR-513b-5p, hsa-miR-5195-3p, hsa-miR-520a-3p, hsa-miR-520f-3p, hsa-miR-532-3p, hsa-miR-539-5p, hsa-miR-543, hsa-miR-544a, hsa-miR-545-3p, hsa-miR-548a-5p, hsa-miR-548b-3p, hsa-miR-548c-3p, hsa-miR-548d-3p, hsa-miR-548h-5p,
hsa-miR-548i, hsa-miR-548j-5p, hsa-miR-548n, hsa-miR-548q, hsa-miR-548v, hsa-miR-548w, hsa-miR-549a-3p, hsa-miR-552-3p, hsa-miR-557, hsa-miR-558, hsa-miR-5590-3p, hsa-miR-576-3p, hsa-miR-577, hsa-miR-581, hsa-miR-589-3p, hsa-miR-590-3p, hsa-miR-592, hsa-miR-596, hsa-miR-603, hsa-miR-612, hsa-miR-629-3p, hsa-miR-636, hsa-miR-641, hsa-miR-642a-5p, hsa-miR-644a,
hsa-miR-650, hsa-miR-654-3p, hsa-miR-659-3p, hsa-miR-663b, hsa-miR-668-3p, hsa-miR-758-3p, hsa-miR-767-3p, hsa-miR-769-3p, hsa-miR-875-3p, hsa-miR-876-3p, hsa-miR-877-3p, hsa-miR-942-5p, hsa-miR-944, hsa-miR-96-3p

microRNA set: PEG10
